Organism: Homo sapiens
Source: Enrichr library Rummagene signatures
Set type: gene sets mined from supplementary tables of open-access papers
Resource: https://rummagene.com/

Labelled up (31):
- ATP2C1 (ATPase secretory pathway Ca2+ transporting 1)
- DACT1 (dishevelled binding antagonist of beta catenin 1)
- DKK3 (dickkopf Wnt signaling pathway inhibitor 3)
- ECHDC1 (ethylmalonyl-CoA decarboxylase 1)
- EPHA3 (EPH receptor A3)
- FCRLA (Fc receptor like A)
- FKBP7 (FKBP prolyl isomerase 7)
- GNG2 (G protein subunit gamma 2)
- GPC4 (glypican 4)
- IRAK2 (interleukin 1 receptor associated kinase 2)
- KCNS3 (potassium voltage-gated channel modifier subfamily S member 3)
- LCOR (ligand dependent nuclear receptor corepressor)
- MAP7D2 (MAP7 domain containing 2)
- MCOLN3 (mucolipin TRP cation channel 3)
- MMD (monocyte to macrophage differentiation associated)
- MYH15 (myosin heavy chain 15)
- MYLK (myosin light chain kinase)
- PAK3 (p21 (RAC1) activated kinase 3)
- POPDC1 (popeye domain cAMP effector 1)
- RASEF (RAS and EF-hand domain containing)
- RBMS3 (RNA binding motif single stranded interacting protein 3)
- SERPINE2 (serpin family E member 2)
- SFRP1 (secreted frizzled related protein 1)
- SHROOM4 (shroom family member 4)
- SLC9A2 (solute carrier family 9 member A2)
- SPHK1 (sphingosine kinase 1)
- SYNDIG1 (synapse differentiation inducing 1)
- TM4SF19 (transmembrane 4 L six family member 19)
- TNC (tenascin C)
- WIPI1 (WD repeat domain, phosphoinositide interacting 1)
- ZNF804A (zinc finger protein 804A)

Gene set: PMC6859500-mmc5.xlsx-Common Up-32 Common Upregulated Elements In TGF-b TAS And TGF-b TAS
Study: PMC6859500
